Diabetic Nephropathies
Rattus norvegicus, Rat Genome Database disease ontology annotations

KIDNEY injuries associated with diabetes mellitus and affecting KIDNEY GLOMERULUS; ARTERIOLES; KIDNEY TUBULES; and the interstitium. Clinical signs include persistent PROTEINURIA, from microalbuminuria progressing to ALBUMINURIA of greater than 300 mg/24 h, leading to reduced GLOMERULAR FILTRATION RATE and END-STAGE RENAL DISEASE.

Identifier: DOID:9002165
Synonyms: diabetic glomerulosclerosis; Diabetic Kidney Disease; Diabetic Kidney Diseases; Diabetic Nephropathy; Intracapillary Glomerulosclerosis; Kimmelstiel Wilson disease
Parent terms: is a kidney disease; is a Diabetes Complications
Evidence codes: HEP high-throughput expression pattern; IAGP association of genotype and phenotype; IDA direct assay; IEP expression pattern; IMP mutant phenotype; ISO sequence orthology

Genes annotated directly (294):
- Vtn: IEP PMID:11728964
- Prss1 (serine protease 1): ISO PMID:18428024
- RT1-Hb-ps1: ISO PMID:35592524
- Hspb1: IEP PMID:21931298; ISO PMID:21931298
- C3: IEP PMID:25662584; ISO PMID:19200691
- Cdkn1a: ISO from CTD PMID:27652271
- Elmo1 (engulfment and cell motility 1): ISO from CTD PMID:17942768
- Hdac2: IEP PMID:24717296; ISO PMID:24717296
- Alpk1: ISO from CTD PMID:27542954
- Pdgfra: ISO PMID:35592524
- Ptgs2: IMP PMID:17112505; IMP PMID:21441310
- Faslg: ISO PMID:17851466
- Apoe: ISO PMID:22859852 | susceptibility, ISO PMID:21127830
- Enpep (glutamyl aminopeptidase): ISO from CTD PMID:28468961
- Klkb1 (kallikrein B1): disease progression, ISO PMID:12716755
- Igf2: IEP PMID:8764603; IEP PMID:9336345; ISO PMID:9336345
- Casp12: IEP PMID:19301230
- Aqp2 (aquaporin 2): ISO PMID:12218327
- G6pd: treatment, IEP PMID:21987533
- Hgf: ISO PMID:16340242
- Vwf: ISO PMID:35592524
- Igf1r: IEP PMID:19008912
- Aoc3: ISO from CTD PMID:14977883
- Col1a2 (collagen type I alpha 2 chain): ISO PMID:35592524
- Has2: IEP PMID:18441392
- Dgkh: ISO from CTD PMID:20665664
- Agt: ISO PMID:10862638; ISO from GAD PMID:15118671; ISO from CTD PMID:17890855; 1 more | disease progression, ISO PMID:19014923
- Serpinb7: ISO PMID:16443768; ISO PMID:19690890
- Egf: ISO PMID:17475821
- Nat2: ISO PMID:10591543
- Gfpt1: ISO PMID:9519709
- Prkcb: IDA PMID:12540629; ISO PMID:35592524
- Irs2: ISO PMID:23617393
- Ep300: IEP PMID:19268536 | treatment, IDA PMID:19268536
- Pdgfa: ISO PMID:12808179
- Cd40lg (CD40 ligand): ISO PMID:18756582
- Gsk3b: treatment, IMP PMID:26888388
- Enpp1: ISO PMID:19506043
- Xylt1: ISO PMID:17003309
- Lcn2: IEP PMID:22997966; ISO PMID:22015481
- Nppb: ISO PMID:10404802; ISO PMID:16917760
- Apoc1: ISO PMID:12753304
- Mfn2: ISO from CTD PMID:27997345 | treatment, IEP PMID:26123583; IMP PMID:27997345
- Errfi1: IEP PMID:10749885
- Hfe: ISO PMID:15347835
- Cxcl10: ISO PMID:17425653; ISO PMID:19073786
- Tnfrsf1a: ISO PMID:19073786; ISO PMID:22042131
- Stat3: treatment, IDA PMID:22745068
- Serpine1 (serpin family E member 1): IEP PMID:15322501; ISO PMID:10809802; ISO from CTD PMID:18682491 | treatment, IDA PMID:26712211
- Azin1: treatment, IEP PMID:26751697
- Mapk1: ISO PMID:19923143
- Il1rn: susceptibility, ISO PMID:16174285
- Prmt1: treatment, IEP PMID:23159951
- Casp9: treatment, IEP PMID:29606028; IEP PMID:30038056
- Kcnn4: ameliorates, ISO PMID:24733189; ISO PMID:29425253
- Edn1: ISO PMID:18346810
- Arg2: ISO PMID:21926276
- Pon1 (paraoxonase 1): ISO PMID:19207863; ISO from CTD PMID:26884296 | susceptibility, ISO PMID:15270786
- Pth: ISO PMID:22777106
- Itga2 (integrin subunit alpha 2): severity, ISO PMID:8989742
- Mtor (mechanistic target of rapamycin kinase): IDA PMID:23827786; ISO PMID:21606597 | susceptibility, ISO PMID:28536139
- Gas6: ISO from CTD PMID:12644472; ISO PMID:15619028
- Casp7: treatment, IEP PMID:28456626
- Kng2: ISO PMID:17065357
- Keap1: IDA PMID:21439372
- Cat: IDA PMID:21525431; IEP PMID:21686137; IMP PMID:20299359; 1 more
- Il1b: IDA PMID:19769609; ISO PMID:22086159
- Gpx3: ISO PMID:17269729 | treatment, IEP PMID:32592386
- Uba52 (ubiquitin A-52 residue ribosomal protein fusion product 1): ISO PMID:17634209
- Tlr2: IEP PMID:20628242; ISO PMID:21617141 | treatment, IEP PMID:24739281
- Trem1: ISO PMID:30478987 | treatment, IEP PMID:29331667; IEP PMID:30478987
- Adora1: IMP PMID:19552053
- F2: ISO PMID:14983223; ISO PMID:21574459 | disease progression, ISO PMID:21955218
- Lta: ISO PMID:18575614
- Ptgds: susceptibility, ISO PMID:15970590
- Igf1: IEP PMID:10444029; ISO PMID:17194636
- Ace2: ISO from CTD PMID:12623933; ISO PMID:18235039; ISO PMID:19034303; 1 more
- Spp1: IDA PMID:12032186
- Mthfr: susceptibility, ISO PMID:14737040
- Csf1r: IEP PMID:32141565 | disease progression, ISO PMID:19466391
- Vdac2: ISO from CTD PMID:19634143
- Socs1 (suppressor of cytokine signaling 1): treatment, IDA PMID:31599432
- Hspa8: ISO PMID:17330940
- Rbp4 (retinol binding protein 4): disease progression, ISO PMID:17568782
- Sod3: ISO PMID:19470681
- Retn: ISO PMID:21425555
- Fn1: ISO PMID:16301823; ISO from CTD PMID:24413998; ISO PMID:35592524 | treatment, IEP PMID:22736507
- Jak2: treatment, IDA PMID:22745068
- Actn1: ISO PMID:35592524
- Uts2: IEP PMID:18796544; ISO PMID:15492948 | disease progression, ISO PMID:15476950
- Tgfbi: IEP PMID:12911551; ISO from CTD PMID:18682491
- Trpc6: IAGP PMID:29923767 | treatment, IDA PMID:22673147
- Pros1: IEP PMID:29511111; ISO PMID:29511111 | severity, ISO PMID:29511111 | treatment, ISO PMID:29511111
- Lamb2: IEP PMID:19864299
- Pdgfb: ISO PMID:15067514
- Mmp2<em2Mcwi>: ameliorates, IMP PMID:37643020
- Hmox1: treatment, IEP PMID:21849637
- Mmp2: ameliorates, IMP PMID:37643020 | treatment, IEP PMID:23384615
- Srebf2: ISO PMID:16046298; ISO PMID:16936198
- Mir145: ISO from CTD PMID:24223694
- Cyp2j4: ISO PMID:21742052
- Nfe2l2: IDA PMID:21439372; ISO from CTD PMID:20103708 | treatment, IEP PMID:23064900
- Ccl5: ISO PMID:18326229 | susceptibility, ISO PMID:12610055
- Nos3: ISO from CTD PMID:20042665 | susceptibility, ISO PMID:10868974 | treatment, IEP PMID:29336891
- Hspa1a (heat shock protein family A (Hsp70) member 1A): ISO PMID:18518860
- Uts2r: IEP PMID:18796544; ISO PMID:15492948
- Kdr: ISO from CTD PMID:18630688
- Gatm: HEP PMID:26364511
- Cyp11b3: susceptibility, ISO PMID:16672053
- Cyba: ISO PMID:14747204
- Apoa1: ISO PMID:9829487
- Lnpep: ISO PMID:1789335
- Prss2: ISO PMID:18428024
- Nox4: IEP PMID:17511984; IMP PMID:16135519
- Fas: IEP PMID:12861046; ISO PMID:17851466; ISO PMID:18287563
- Gpx1: ISO PMID:16249459; ISO PMID:17609286 | treatment, IEP PMID:32592386
- Ephx2: ISO PMID:21832210
- Serpinf1: IEP PMID:15616035; ISO PMID:18523656 | treatment, ISO PMID:23884140
- Cndp1: ISO from CTD PMID:17942768; ISO PMID:21393041
- Tgfbr2: ISO from CTD PMID:15496156
- Glo1 (glyoxalase 1): ISO PMID:21738003
- Itgb2 (integrin subunit beta 2): ISO PMID:35592524
- Mllt3: treatment, IEP PMID:23077601
- Sod1 (superoxide dismutase 1): ISO PMID:11522679; ISO PMID:17914031; ISO PMID:19470681
- Acvr1: IEP PMID:11675415
- Ahsg: ISO PMID:15698447
- Ccn2: IEP PMID:19065061; IEP PMID:19895808 | treatment, IEP PMID:34018383
- Dkk1: IMP PMID:20019166
- Hnf4a: IEP PMID:18184923
- Col6a3: ISO PMID:35592524
- Smad6: IEP PMID:17437042
- Trpc1: IEP PMID:18184923
- Tlr4: ISO PMID:22021706
- Postn: ISO PMID:22167593
- Grk6: treatment, IEP PMID:23196710
- Kl: treatment, IEP PMID:24136780
- C5 (complement C5): IEP PMID:25662584
- Ccr5: ISO PMID:17428349 | susceptibility, ISO PMID:12610055
- Srebf1: IEP PMID:18613221; ISO PMID:16046298; ISO PMID:16936198; 1 more
- Ndufs3: IEP PMID:22903132 | treatment, IEP PMID:22591908
- RT1-DMb: ISO PMID:35592524
- Mmp3: ISO PMID:9211353
- Hdac4: IEP PMID:24717296; ISO PMID:24717296 | treatment, IMP PMID:24717296
- Plau: IEP PMID:15322501
- Ace: IMP PMID:19301230; ISO from CTD PMID:10099885; ISO PMID:10862638; 1 more | susceptibility, ISO PMID:8314010 | treatment, IDA PMID:23803175
- Vegfa: ISO PMID:15610240; ISO from CTD PMID:18630688
- Apoh: ISO PMID:11302005
- Lep (leptin): ISO PMID:22773754
- Eng: ISO PMID:19395281
- Hsd11b1: susceptibility, ISO PMID:32453474
- Ccl20: IEP PMID:17664181
- Prkce: ISO from CTD PMID:20665664
- Yy1: ISO from CTD PMID:35445903
- Igfbp1: ISO PMID:16306374
- Mapk14: ISO PMID:19066844
- Fbn1: ISO PMID:16380460 | onset, ISO PMID:16395273
- Gstt1: disease progression, ISO PMID:15927971
- Klk1: ISO from CTD PMID:19516248
- Grk4: IEP PMID:23196710
- Tgif1: IEP PMID:15153551
- Ppargc1a: ISO PMID:19900151; ISO PMID:21784897
- Txnip: ISO from CTD PMID:17582205
- Cfl1: IEP PMID:24726496
- Adipoq: ISO from CTD PMID:17942768; ISO PMID:21945031; ISO PMID:23260797 | disease progression, ISO PMID:17970779
- Fuca1 (alpha-L-fucosidase 1): ISO PMID:8343614
- Klk1c12: ISO PMID:17272402
- Mdk: ISO from CTD PMID:17607302
- Cd36: IEP PMID:15737001
- Agtr1a: IMP PMID:12172324; ISO PMID:12476891
- Havcr1: IEP PMID:22997966; ISO PMID:22015481 | disease progression, ISO PMID:20980978
- Fgf2: ISO PMID:19279131
- Col1a1: IEP PMID:22903132
- Cd38: IMP PMID:19073639; ISO PMID:19300526
- Crp: ISO PMID:22590912 | disease progression, ISO PMID:22885250
- Akr1b1: ISO PMID:9215310 | susceptibility, ISO PMID:9000706
- Tp53: IEP PMID:17901943
- Kng1: ISO PMID:17065357
- Tgfb1: ISO from CTD PMID:18682491; ISO PMID:19211686 | treatment, IEP PMID:24074026
- Cxcr2: treatment, ISO PMID:22791342
- Pten: IEP PMID:16804083
- Fto: ISO PMID:29410390 | susceptibility, ISO PMID:29154870; ISO PMID:34134115
- Pon2: ISO PMID:11206400; ISO PMID:11918623
- Grk2 (G protein-coupled receptor kinase 2): treatment, IEP PMID:23196710
- Il10: susceptibility, ISO PMID:19031431
- Ucp2: treatment, ISO PMID:22848482
- Htr2a: IMP PMID:18175064; ISO PMID:12213354
- Cdkn1b (cyclin-dependent kinase inhibitor 1B): IEP PMID:15698433; IEP PMID:16805985
- Rela: ISO from CTD PMID:17900838
- Cubn: IEP PMID:17037740
- Ednra: IMP PMID:21191784
- Sparc: IEP PMID:8569083
- Hif1a: treatment, IDA PMID:17967803; IEP PMID:17914354
- Fmod: ISO PMID:11259366; ISO PMID:16868749
- Mir146a: exacerbates, ISO PMID:26647423
- Tnfsf10: ISO PMID:18287563
- Trip10: treatment, IDA PMID:26097534
- Cav1 (caveolin 1): ISO PMID:35592524
- Ager: IEP PMID:19142024; ISO PMID:12651605; ISO PMID:14747204; 1 more | susceptibility, ISO PMID:21533139 | treatment, IDA PMID:21856399; IEP PMID:34018383; ISO PMID:12651605
- RT1-Da: ISO PMID:35592524
- Plat: ISO PMID:16598198
- Ifng: ISO PMID:22286547
- Vdac1: ISO from CTD PMID:19634143
- Cyp11b2: susceptibility, ISO PMID:16672053
- Hspa1b: ISO PMID:18518860
- Alb: IEP PMID:19397971; IEP PMID:19424163; IEP PMID:21441310; 2 more
- Pax2: IEP PMID:15149326
- Becn1: IEP PMID:21866636
- Nqo1: treatment, IEP PMID:21457706
- Epas1: treatment, IDA PMID:17967803; IEP PMID:17914354
- Ctsd: ISO from CTD PMID:28468961
- Axl: ISO from CTD PMID:12644472; ISO PMID:15619028
- Gsr: ISO PMID:23626958 | treatment, IEP PMID:24947049
- Ccne1: IEP PMID:17825795
- Lmna: ISO PMID:16117820
- Apoa2: ISO PMID:11126402; ISO PMID:9829487
- F3: ISO PMID:15004866
- Nphs1: ISO PMID:21617141 | treatment, IEP PMID:17624267; ISO PMID:24173355; ISO PMID:30862474
- Cst3: IEP PMID:18946178; ISO PMID:19132849
- Ctla4: ISO PMID:18026823
- Pdgfrb: ISO PMID:15067514
- Ccl2: IEP PMID:18031723; IEP PMID:19369290; ISO from CTD PMID:16374426 | disease progression, ISO PMID:19097668; ISO PMID:19409809 | susceptibility, ISO PMID:17968528
- Kdm6a: ISO PMID:23508046
- RT1-DMa: ISO PMID:35592524
- Tcf7l2: ISO PMID:19506043
- Casp3 (caspase 3): IEP PMID:19601660 | treatment, IEP PMID:28456626; IEP PMID:29606028
- Rhoa: ISO PMID:35592524
- Casp8: treatment, IEP PMID:28456626; IEP PMID:29606028
- Xdh: treatment, IDA PMID:22302365; ISO PMID:19458127
- Nppa: IEP PMID:10381153; ISO PMID:10404802 | disease progression, ISO PMID:15111511
- Mmp12: ISO PMID:21277817
- Grk3: treatment, IEP PMID:23196710
- Creb1: susceptibility, IEP PMID:15862029
- Slc2a1: ISO PMID:15745834; ISO PMID:26337659 | treatment, IEP PMID:22707888
- Il6: IDA PMID:19052104; ISO PMID:18716362 | susceptibility, ISO PMID:19542902
- Flt1: ISO PMID:15610240
- Selp: IEP PMID:18471420 | severity, ISO PMID:18026823
- Ren (renin): IDA PMID:15489960
- Tnf (tumor necrosis factor): IDA PMID:16336586; IEP PMID:12969138; IEP PMID:21441310; 1 more
- Lpl: susceptibility, ISO PMID:16813599
- Trpc6<em1Mcwi>: IAGP PMID:29923767
- Mtrr: ISO PMID:18774994
- Sod2: ISO from ClinVar; ISO PMID:17192491; ISO from CTD PMID:24819633
- Hspa5: IEP PMID:19301230
- Adrb3: ISO PMID:9867224
- Nos1: treatment, IDA PMID:23548923; IMP PMID:10966937
- Thbs1: ISO PMID:17878288
- Clu: treatment, IEP PMID:18949565
- Cyp19a1: treatment, IMP PMID:22301628
- Fgf21: ISO PMID:25625802
- Ccl11: ISO PMID:21113841
- Bdkrb2: susceptibility, ISO PMID:17596525
- Asip: ISO from CTD PMID:37769864
- Vcam1: IEP PMID:23303408; ISO PMID:20138682
- Fgf23: severity, IEP PMID:23967103
- Tinag: ISO from CTD PMID:19634143
- Adra2b: ISO PMID:15660746
- Apoc3: ISO PMID:16813599
- Agtr2: IEP PMID:18565281
- Bmp7: IEP PMID:17437042
- Timp2: IEP PMID:17491697
- Dcn: ISO PMID:11259366; ISO PMID:12187087; ISO PMID:16868749; 1 more
- Bdnf: IMP PMID:20557422
- Atp5f1b: treatment, IDA PMID:22591908
- Pparg: IMP PMID:18388116; ISO PMID:18780770; ISO from CTD PMID:28182703
- Apob (apolipoprotein B): ISO PMID:19324028
- Cpb2: ISO PMID:12574207 | susceptibility, ISO PMID:22932273
- Capn10: IEP PMID:22012129
- Ccr2 (C-C motif chemokine receptor 2): ISO PMID:17631861
- Cacna1b: treatment, ISO PMID:27273361
- Col4a1: ISO PMID:17582205; ISO from CTD PMID:18682491; ISO PMID:19466391
- Lepr: IAGP PMID:28746409; ISO from CTD PMID:28130181
- Pecam1: ISO PMID:15042541
- Nfatc1: IEP PMID:26481166
- Pgf: disease progression, ISO PMID:21988672
- Ins2: ISO from CTD PMID:2143390 | resistance, IDA PMID:22068113
- Tf: IDA PMID:23468095
- Mmp9: ISO PMID:11576356 | treatment, IEP PMID:23384615
- Tnfaip1: ISO from CTD PMID:20665664
- Parp1: ISO PMID:20621183
- Tnfrsf11b (TNF receptor superfamily member 11B): disease progression, ISO PMID:18719882 | treatment, ISO PMID:20727867
- Fbxw12: ISO from CTD PMID:36073553
- Cndp2: ISO from CTD PMID:21573905
- Esr1: IEP PMID:16464734; ISO PMID:18305958
- Tnfrsf1b: ISO PMID:16408124; ISO PMID:19073786 | onset, ISO PMID:22266664
- Epo: ISO PMID:18458324; ISO PMID:19356735; ISO PMID:19619913
- Fabp2: ISO PMID:16249461
- Hdac5 (histone deacetylase 5): IEP PMID:24717296; ISO PMID:24717296
- Bglap: ISO PMID:9347246
- Mir21: IEP PMID:30847937
- Gfpt2: susceptibility, ISO PMID:14764791
- Ntrk2: IMP PMID:20557422
- Icam1: IDA PMID:19246972; ISO PMID:18299691; ISO PMID:18505543; 1 more
- Gipr: ISO PMID:19211686
- Ghr: IEP PMID:10990443; IMP PMID:15066219; ISO PMID:10541297 | susceptibility, ISO PMID:10614635

Shown not to apply (15):
- Ace : no association, ISO PMID:11938025; ISO PMID:7729604
- Ace2 : no association, ISO PMID:18235039
- Adipoq : no association, ISO PMID:23260797
- Agt : no association, ISO PMID:11938025
- Apoe : no association, ISO PMID:11495633
- Ccr2 : no association, ISO PMID:11756347
- Glo1 : no association, ISO PMID:21738003
- Gstm1 (glutathione S-transferase mu 1): no association, ISO PMID:19752172
- Gstt1 : no association, ISO PMID:19752172
- Il1rn : no association, ISO PMID:17286233
- Mthfr : no association, ISO PMID:18280442
- Nos3 : no association, ISO PMID:10741691
- Nppa : no association, ISO PMID:9681733
- Pon1 : no association, ISO PMID:24100645
- Ucp1 (uncoupling protein 1): no association, ISO PMID:15120704
